Organism: Mus musculus
Source: Mouse Genome Informatics, Mammalian Phenotype annotations of single-gene genotypes
Further genes annotated only to more specific terms: 322

Genes whose perturbation gives this phenotype (62):
- 917M (917M): 917M/917M<+> PMID:15883645
- Acp5 (acid phosphatase 5, tartrate resistant): Acp5<tm1Ahdm>/Acp5<tm1Ahdm> PMID:8898228
- Acsl4 (acyl-CoA synthetase long-chain family member 4): Acsl4<tm1a(EUCOMM)Wtsi>/Y
- Aff3 (AF4/FMR2 family, member 3): Aff3<em1Andg>/Aff3<em1Andg> PMID:33961779
- Ano5 (anoctamin 5): Ano5<em1Huyi>/Ano5<em1Huyi> PMID:30712070
- Aqp9 (aquaporin 9): Aqp9<tm1b(KOMP)Wtsi>/Aqp9<tm1b(KOMP)Wtsi>
- Bmp5 (bone morphogenetic protein 5): Bmp5<se>/Bmp5<se> PMID:24539717
- Bnip2 (BCL2/adenovirus E1B interacting protein 2): Bnip2<tm1b(EUCOMM)Wtsi>/Bnip2<tm1b(EUCOMM)Wtsi>
- C1rl (complement component 1, r subcomponent-like): C1rl<tm1b(EUCOMM)Hmgu>/C1rl<tm1b(EUCOMM)Hmgu>
- Cbx6 (chromobox 6): Cbx6<tm1a(EUCOMM)Wtsi>/Cbx6<tm1a(EUCOMM)Wtsi>
- Chst14 (carbohydrate sulfotransferase 14): Chst14<tm1.1Msch>/Chst14<tm1.1Msch> PMID:23360803
- Col1a1 (collagen, type I, alpha 1): Col1a1<m1Btlr>/Col1a1<m1Btlr> PMID:28916811
- Col1a2 (collagen, type I, alpha 2): Col1a2<tm1b(EUCOMM)Wtsi>/Col1a2<tm1b(EUCOMM)Wtsi>
- Col9a1 (collagen, type IX, alpha 1): Col9a1<tm1Jae>/Col9a1<tm1Jae> PMID:8197187
- Col9a2 (collagen, type IX, alpha 2): Col9a2<tm1b(EUCOMM)Wtsi>/Col9a2<tm1b(EUCOMM)Wtsi>
- Cpap (centrosome assembly and centriole elongation protein): Cpap<tm1a(EUCOMM)Wtsi>/Cpap<tm1a(EUCOMM)Wtsi>
- Csf1 (colony stimulating factor 1 (macrophage)): Csf1<op>/Csf1<op> PMID:1887865
- Cst5 (cystatin D): Cst5<tm1Hkaw>/Cst5<tm1Hkaw> PMID:16680148
- Ctsk (cathepsin K): Ctsk<tm1Ypl>/Ctsk<tm1Ypl> PMID:17210673
- Cyp27b1 (cytochrome P450, family 27, subfamily b, polypeptide 1): Cyp27b1<tm1b(EUCOMM)Hmgu>/Cyp27b1<tm1b(EUCOMM)Hmgu>
- Dbf (doublefoot): Dbf/Dbf<+> PMID:9062079
- Dh (dominant hemimelia): Dh/Dh<+> PMID:14444358; Dh/Dh<+> PMID:10590396
- Dmd (dystrophin, muscular dystrophy): Dmd<em1Wehi>/Y PMID:38602028
- Dnase1l2 (deoxyribonuclease 1-like 2): Dnase1l2<tm1.1(KOMP)Wtsi>/Dnase1l2<tm1.1(KOMP)Wtsi>
- Duoxa2 (dual oxidase maturation factor 2): Duoxa2<tm1b(KOMP)Wtsi>/Duoxa2<tm1b(KOMP)Wtsi>
- Evc (EvC ciliary complex subunit 1): Evc<tm1Jago>/Evc<tm1Jago> PMID:17660199
- Fbn2 (fibrillin 2): Fbn2<em1(IMPC)Rbrc>/Fbn2<em1(IMPC)Rbrc>
- Fgfr3 (fibroblast growth factor receptor 3): Fgfr3<tm1Led>/Fgfr3<tm1Led> PMID:8601314
- Fmn1 (formin 1): Fmn1<ld-TgHD>/Fmn1<ld-TgHD> PMID:2997621
- Foxc1 (forkhead box C1): Foxc1<ch>/Foxc1<ch>
- Gdf5 (growth differentiation factor 5): Gdf5<bp-H>/Gdf5<bp-H> PMID:5949834
- Grem1 (gremlin 1, DAN family BMP antagonist): Grem1<ld>/Grem1<ld>
- Hcar1 (hydrocarboxylic acid receptor 1): Hcar1<em1(IMPC)Ccpcz>/Hcar1<em1(IMPC)Ccpcz>
- Hells (helicase, lymphoid specific): Hells<tm1Rarc>/Hells<tm1Rarc> PMID:15105378
- Hoxa11 (homeobox A11): Hoxa11<tm1Ssp>/Hoxa11<tm1Ssp> PMID:7902826
- Hoxd12 (homeobox D12): Hoxd12<m1Hsj>/Hoxd12<m1Hsj> PMID:19108020
- Idua (iduronidase, alpha-L): Idua<tm1Clk>/Idua<tm1Clk> PMID:9660052
- Igf2 (insulin-like growth factor 2): Igf2<tm1Snha>/Igf2<+> PMID:21148188
- Klf10 (Kruppel-like transcription factor 10): Klf10<tm1Sub>/Klf10<tm1Sub> PMID:16876494
- Lnpk (lunapark, ER junction formation factor): Lnpk<Ul>/Lnpk<+>; Lnpk<Ul>/Lnpk<+> PMID:2338491
- Lrrk1 (leucine-rich repeat kinase 1): Lrrk1<tm1b(KOMP)Wtsi>/Lrrk1<tm1b(KOMP)Wtsi>
- M5.37.5Djba: M5.37.5Djba/M5.37.5Djba<+> PMID:14499351
- M6.5.5Djba: M6.5.5Djba/M6.5.5Djba<+> PMID:14499351
- Pcsk5 (proprotein convertase subtilisin/kexin type 5): Pcsk5<vcc>/Pcsk5<vcc> PMID:18519639
- Pgr (progesterone receptor): Pgr<tm1Bwo>/Pgr<tm1Bwo> PMID:18276762
- Pitx1 (paired-like homeodomain transcription factor 1): Pitx1<tm1Jdr>/Pitx1<tm1Jdr> PMID:10101115; Pitx1<tm1Jdr>/Pitx1<tm1Jdr> PMID:12441290; Pitx1<tm1Rsd>/Pitx1<tm1Rsd> PMID:10049363; 1 more
- Prrx1 (paired related homeobox 1): Prrx1<tm1Tex>/Prrx1<tm1Tex> PMID:7758948
- Rnf10 (ring finger protein 10): Rnf10<tm1b(KOMP)Wtsi>/Rnf10<tm1b(KOMP)Wtsi>
- Ror2 (receptor tyrosine kinase-like orphan receptor 2): Ror2<tm1Gdy>/Ror2<tm1Gdy> PMID:10700181
- Runx2 (runt related transcription factor 2): Runx2<tm1Kish>/Runx2<tm1Kish> PMID:10593408; Runx2<tm1Ldq>/Runx2<tm1Ldq> PMID:15007057; Runx2<tm1Ldq>/Runx2<+> PMID:15007057
- Sik3 (SIK family kinase 3): Sik3<tm1a(EUCOMM)Hmgu>/Sik3<tm1a(EUCOMM)Hmgu>
- Smpd3 (sphingomyelin phosphodiesterase 3, neutral): Smpd3<tm1Wst>/Smpd3<tm1Wst> PMID:15764706; Smpd3<fro>/Smpd3<fro> PMID:8456819
- Socs2 (suppressor of cytokine signaling 2): Socs2<tm1Vem>/Socs2<tm1Vem> PMID:18803233
- Sparc (secreted acidic cysteine rich glycoprotein): Sparc<tm1a(EUCOMM)Wtsi>/Sparc<tm1a(EUCOMM)Wtsi>
- Stard10 (StAR related lipid transfer domain containing 10): Stard10<tm1b(KOMP)Wtsi>/Stard10<tm1b(KOMP)Wtsi>
- Stat1 (signal transducer and activator of transcription 1): Stat1<tm1Rds>/Stat1<tm1Rds> PMID:12923053
- Tent5a (terminal nucleotidyltransferase 5A): Tent5a<m1Mhda>/Tent5a<m1Mhda> PMID:26803617; Tent5a<em1(IMPC)Ccpcz>/Tent5a<em1(IMPC)Ccpcz>
- Tnfrsf11a (tumor necrosis factor receptor superfamily, member 11a, NFKB activator): Tnfrsf11a<tm1.1Sral>/Tnfrsf11a<tm1.1Sral> PMID:33724536; Tnfrsf11a<tm1.1Sral>/Tnfrsf11a<+> PMID:33724536
- Trp53 (transformation related protein 53): Trp53<tm1.1Manf>/Trp53<tm1.1Manf> PMID:24013501
- Vdr (vitamin D (1,25-dihydroxyvitamin D3) receptor): Vdr<tm1Ska>/Vdr<tm1Ska> PMID:9241280; Vdr<tm1Mbd>/Vdr<tm1Mbd> PMID:9275211
- Zbtb16 (zinc finger and BTB domain containing 16): Zbtb16<tm1Ppp>/Zbtb16<tm1Ppp> PMID:10835630; Zbtb16<7t>/Zbtb16<7t> PMID:20338044
- Zmpste24 (zinc metallopeptidase, STE24): Zmpste24<tm1Sgy>/Zmpste24<tm1Sgy> PMID:12235369; Zmpste24<tm1Otin>/Zmpste24<tm1Otin> PMID:11923874

Phenotype: abnormal tibia morphology
any structural anomaly of the medial and larger of the two bones of the lower leg
Identifier: MP:0000558
Parent terms: is a abnormal hindlimb zeugopod morphology; is a abnormal limb long bone morphology
Child terms with annotated genes: absent tibia (11); short tibia (277); long tibia (46); bowed tibia (20); decreased diameter of tibia (7); increased diameter of tibia (7); decreased internal diameter of tibia (1)
